Curated Gene Ontology annotations of one organism
Evidence codes: IPI physical interaction

protein binding (molecular function, GO:0005515)
- 2L (Ig-like domain-containing protein): enables, IPI with UniProtKB:P01375 PMID:19838188

Organism: Yaba-like disease virus
